Organism: Homo sapiens
Source: Gene Ontology annotations
Aspect: cellular component
Evidence codes: EXP inferred from experiment; IBA biological aspect of ancestor; IC inferred by curator; IDA direct assay; IEA electronic annotation; IMP mutant phenotype; IPI physical interaction; ISS sequence or structural similarity; NAS non-traceable author statement

Genes annotated directly (123):
- ADNP (activity dependent neuroprotector homeobox): part of, IDA PMID:29795351
- ANXA2 (annexin A2): part of, EXP PMID:23415230; IEA
- ARNT (aryl hydrocarbon receptor nuclear translocator): part of, IPI PMID:23033253; IPI PMID:23434853; IDA PMID:7539918; IDA PMID:8756616
- ATF1 (activating transcription factor 1): part of, IPI PMID:20102225; IEA
- ATF2 (activating transcription factor 2): part of, EXP PMID:11231009; IPI PMID:20102225; IPI PMID:23661758; IPI PMID:28186491
- ATF3 (activating transcription factor 3): part of, IPI PMID:20102225; IPI PMID:23661758
- ATF4 (activating transcription factor 4): part of, IPI PMID:20102225; IPI PMID:23661758; IEA
- ATF5 (activating transcription factor 5): part of, IPI PMID:20102225; IPI PMID:23661758
- ATF6 (activating transcription factor 6): part of, IPI PMID:23661758
- ATF6B (activating transcription factor 6 beta): part of, IDA PMID:11256944; IPI PMID:23661758
- ATF7 (activating transcription factor 7): part of, IPI PMID:20102225
- BACH1 (BTB domain and CNC homolog 1): part of, IPI PMID:20102225; IPI PMID:23661758; NAS PMID:23661758
- BACH2 (BACH transcriptional regulator 2): part of, IPI PMID:22194330; IPI PMID:23661758
- BATF (basic leucine zipper ATF-like transcription factor): part of, IPI PMID:20102225; IPI PMID:23661758
- BATF2 (basic leucine zipper ATF-like transcription factor 2): part of, IPI PMID:23661758
- BATF3 (basic leucine zipper ATF-like transcription factor 3): part of, IPI PMID:20102225; IPI PMID:23661758
- CBX3 (chromobox 3): part of, IDA PMID:29795351
- CEBPA (CCAAT enhancer binding protein alpha): part of, IMP (part of liver) PMID:16946298; IPI PMID:20102225; IPI PMID:23661758; IEA
- CEBPB (CCAAT enhancer binding protein beta): part of, EXP PMID:11792321; IPI PMID:20102225; IEA
- CEBPD (CCAAT enhancer binding protein delta): part of, IPI PMID:20102225; NAS PMID:20102225; IEA
- CEBPE (CCAAT enhancer binding protein epsilon): part of, IPI PMID:23661758; IPI PMID:28186491; IEA
- CEBPG (CCAAT enhancer binding protein gamma): part of, IPI PMID:20102225; IPI PMID:23661758; IEA
- CHD4 (chromodomain helicase DNA binding protein 4): part of, IDA PMID:29795351
- CREB1 (cAMP responsive element binding protein 1): part of, IPI PMID:20102225; IEA
- CREB3 (cAMP responsive element binding protein 3): part of, IPI PMID:20102225; IPI PMID:23661758
- CREBZF (CREB/ATF bZIP transcription factor): part of, IPI PMID:23661758
- CRX (cone-rod homeobox): part of, ISS (part of retina; part of chromatin)
- DBP (D-box binding PAR bZIP transcription factor): part of, IPI PMID:23661758
- DDIT3 (DNA damage inducible transcript 3): part of, IPI PMID:20102225; IPI PMID:23661758; IEA
- DR1 (down-regulator of transcription 1): part of, IDA PMID:8670811
- DRAP1 (DR1 associated protein 1): part of, IDA PMID:8670811
- E2F1 (E2F transcription factor 1): part of, IPI PMID:16360038
- E2F2 (E2F transcription factor 2): part of, IDA PMID:7739537; IBA
- E2F3 (E2F transcription factor 3): part of, IDA PMID:7739537; IBA
- E2F4 (E2F transcription factor 4): part of, IPI PMID:16360038; IBA
- E2F6 (E2F transcription factor 6): part of, IDA PMID:9501179; IBA
- EPAS1 (endothelial PAS domain protein 1): part of, IPI PMID:23434853
- FOS (Fos proto-oncogene, AP-1 transcription factor subunit): part of, IPI PMID:20102225; IPI PMID:23661758
- FOSL1 (FOS like 1, AP-1 transcription factor subunit): part of, IPI PMID:23661758; IPI PMID:28186491
- FOSL2 (FOS like 2, AP-1 transcription factor subunit): part of, IPI PMID:20102225
- FOXM1 (forkhead box M1): part of, NAS PMID:22391450
- GATA4 (GATA binding protein 4): part of, IDA PMID:9312027
- GTF2B (general transcription factor IIB): part of, IPI PMID:10619841; IDA PMID:1876184; IDA PMID:3029109; IMP PMID:7601352
- HAND1 (heart and neural crest derivatives expressed 1): part of, IDA PMID:11802795
- HIF1A (hypoxia inducible factor 1 subunit alpha): part of, IPI PMID:23033253; IDA PMID:7539918; IDA PMID:8756616
- HIPK2 (homeodomain interacting protein kinase 2): part of, ISS; IEA
- HLF (HLF transcription factor, PAR bZIP family member): part of, IPI PMID:23661758
- HLTF (helicase like transcription factor): part of, EXP PMID:23415230; IEA
- HMGA1 (high mobility group AT-hook 1): part of, ISS
- HNRNPAB (heterogeneous nuclear ribonucleoprotein A/B): part of, ISS
- HNRNPU (heterogeneous nuclear ribonucleoprotein U): colocalizes with, IDA PMID:10490622
- HYAL2 (hyaluronidase 2): part of, IEA; ISS PMID:19366691
- JDP2 (Jun dimerization protein 2): part of, EXP PMID:11231009
- JUN (Jun proto-oncogene, AP-1 transcription factor subunit): part of, IPI PMID:20102225; IPI PMID:23661758
- JUNB (JunB proto-oncogene, AP-1 transcription factor subunit): part of, IPI PMID:20102225; IPI PMID:23661758
- JUND (JunD proto-oncogene, AP-1 transcription factor subunit): part of, IPI PMID:20102225
- LIN37 (lin-37 DREAM MuvB core complex component): part of, NAS PMID:22391450
- LIN52 (lin-52 DREAM MuvB core complex component): part of, NAS PMID:22391450
- LIN54 (lin-54 DREAM MuvB core complex component): part of, NAS PMID:22391450
- LIN9 (lin-9 DREAM MuvB core complex component): part of, NAS PMID:22391450
- MAF (MAF bZIP transcription factor): part of, IPI PMID:20102225; IPI PMID:23661758
- MAFB (MAF bZIP transcription factor B): part of, IPI PMID:23661758
- MAFF (MAF bZIP transcription factor F): part of, IPI PMID:23661758
- MAFG (MAF bZIP transcription factor G): part of, IPI PMID:23661758
- MAX (MYC associated transcriptional regulator X): part of, IDA PMID:8425219; IDA PMID:8521822; IBA
- MLX (MAX dimerization protein MLX): part of, NAS PMID:11073985; NAS PMID:17148476
- MLXIP (MLX interacting protein): part of, NAS PMID:11073985
- MLXIPL (MLX interacting protein like): part of, NAS PMID:17148476
- MXI1 (MAX interactor 1, dimerization protein): part of, IDA PMID:8425219
- MYB (MYB proto-oncogene, transcription factor): part of, EXP PMID:11792321
- MYBL2 (MYB proto-oncogene like 2): part of, NAS PMID:22391450
- MYF5 (myogenic factor 5): part of, IBA; ISS PMID:8035824
- MYF6 (myogenic factor 6): part of, ISS; IBA
- NCOA1 (nuclear receptor coactivator 1): part of, IDA PMID:16373399
- NCOA2 (nuclear receptor coactivator 2): part of, EXP PMID:15258145; NAS PMID:9430642
- NEUROD1 (neuronal differentiation 1): part of, IDA PMID:10545951
- NFE2 (nuclear factor, erythroid 2): part of, IPI PMID:20102225; IPI PMID:23661758
- NFE2L1 (NFE2 like bZIP transcription factor 1): part of, IPI PMID:20102225; IPI PMID:23661758
- NFE2L2 (NFE2 like bZIP transcription factor 2): part of, IPI PMID:23661758
- NFE2L3 (NFE2 like bZIP transcription factor 3): part of, IPI PMID:20102225; IPI PMID:23661758
- NFIL3 (nuclear factor, interleukin 3 regulated): part of, IPI PMID:20102225; IPI PMID:23661758
- NFYA (nuclear transcription factor Y subunit alpha): part of, IDA PMID:11256944
- NFYB (nuclear transcription factor Y subunit beta): part of, IDA PMID:11256944
- NFYC (nuclear transcription factor Y subunit gamma): part of, IDA PMID:11256944
- NKX2-5 (NK2 homeobox 5): part of, IDA PMID:9312027
- NONO (non-POU domain containing octamer binding): part of, IPI PMID:22416126; ISS; IEA
- NR1H2 (nuclear receptor subfamily 1 group H member 2): part of, IPI PMID:27011007; IBA
- NR1H3 (nuclear receptor subfamily 1 group H member 3): part of, IDA PMID:18511497; EXP PMID:19167885; IPI PMID:25416956; IBA; 1 more
- NR5A1 (nuclear receptor subfamily 5 group A member 1): part of, ISS; IBA; IEA
- NR5A2 (nuclear receptor subfamily 5 group A member 2): part of, ISS; IBA
- PBX1 (PBX homeobox 1): part of, IDA PMID:9079637
- POU2AF1 (POU class 2 homeobox associating factor 1): part of, IMP PMID:10329190; IDA PMID:11380252; IBA
- POU2F1 (POU class 2 homeobox 1): part of, IMP PMID:10329190; IMP PMID:11380252; IBA
- POU4F1 (POU class 4 homeobox 1): part of, IBA; IEA
- PPARG (peroxisome proliferator activated receptor gamma): part of, EXP PMID:15258145; IDA PMID:16373399; IDA PMID:9568716; IBA
- PSPC1 (paraspeckle component 1): part of, IPI PMID:22416126
- RARA (retinoic acid receptor alpha): part of, IDA PMID:1310351; NAS PMID:9430642; IBA
- RBBP4 (RB binding protein 4, chromatin remodeling factor): part of, NAS PMID:22391450
- RFX5 (regulatory factor X5): part of, IPI PMID:10938133; IPI with RFXAP, RFXANK PMID:9806546
- RFXANK (regulatory factor X associated ankyrin containing protein): part of, IPI PMID:10938133; IPI with RFXAP, RFX5 PMID:9806546
- RFXAP (regulatory factor X associated protein): part of, IPI PMID:10938133; IPI with RFX5 PMID:9118943; IPI with RFXANK, RFX5 PMID:9806546
- RXRA (retinoid X receptor alpha): part of, IPI PMID:10669605; IDA PMID:1310351; IDA PMID:17426122; IDA PMID:18511497; 8 more
- RXRB (retinoid X receptor beta): part of, IPI PMID:25416956; IPI PMID:27011007; IBA
- S100A10 (S100 calcium binding protein A10): part of, EXP PMID:23415230; IEA
- SFPQ (splicing factor proline and glutamine rich): part of, IPI PMID:22416126; ISS; IEA
- STAT1 (signal transducer and activator of transcription 1): part of, NAS PMID:24058793; IPI PMID:8662591; IPI PMID:9630226; IEA
- STAT2 (signal transducer and activator of transcription 2): part of, NAS PMID:24058793; IEA
- STAT3 (signal transducer and activator of transcription 3): part of, IC PMID:16835372; IMP (part of liver) PMID:16946298; IPI PMID:17676033; NAS PMID:24058793; 3 more
- STAT4 (signal transducer and activator of transcription 4): part of, IPI PMID:18591661; NAS PMID:24058793; IBA; IEA
- STAT5A (signal transducer and activator of transcription 5A): part of, NAS PMID:24058793; IBA
- STAT5B (signal transducer and activator of transcription 5B): part of, NAS PMID:24058793; IBA
- STAT6 (signal transducer and activator of transcription 6): part of, IPI PMID:22000020; NAS PMID:24058793; IBA
- TBP (TATA-box binding protein): part of, IPI PMID:10619841
- TCF12 (transcription factor 12): part of, IDA PMID:11802795
- TCF3 (transcription factor 3): part of, IDA PMID:10545951; IDA PMID:11802795
- TFDP1 (transcription factor Dp-1): part of, IPI PMID:16360038; IDA PMID:7739537
- TFDP2 (transcription factor Dp-2): part of, IDA PMID:7739537; IDA PMID:9501179
- THRA (thyroid hormone receptor alpha): part of, EXP PMID:22474364; IBA
- THRB (thyroid hormone receptor beta): part of, IDA PMID:26289479; IBA
- TRIM28 (tripartite motif containing 28): part of, ISS; IBA; IEA
- VDR (vitamin D receptor): part of, IDA PMID:17426122; IPI PMID:22179700
- WWOX (WW domain containing oxidoreductase): part of, IEA; ISS PMID:19366691
- XBP1 (X-box binding protein 1): part of, IPI PMID:23661758

Genes annotated directly: part of, IBA (35):
- HDX (highly divergent homeobox)
- POU5F1B (POU class 5 homeobox 1B)
- POU3F2 (POU class 3 homeobox 2)
- RARG (retinoic acid receptor gamma)
- POU3F1 (POU class 3 homeobox 1)
- RARB (retinoic acid receptor beta)
- POU4F3 (POU class 4 homeobox 3)
- E2F5 (E2F transcription factor 5)
- E2F7 (E2F transcription factor 7)
- POU3F4 (POU class 3 homeobox 4)
- PPARA (peroxisome proliferator activated receptor alpha)
- ANKRD17 (ankyrin repeat domain 17)
- POU2F3 (POU class 2 homeobox 3)
- MYOG (myogenin)
- RXRG (retinoid X receptor gamma)
- POU4F2 (POU class 4 homeobox 2)
- ASCL5 (achaete-scute family bHLH transcription factor 5)
- POU1F1 (POU class 1 homeobox 1)
- NR1H4 (nuclear receptor subfamily 1 group H member 4)
- NTN3 (netrin 3)
- ASCL3 (achaete-scute family bHLH transcription factor 3)
- NTN1 (netrin 1)
- PPARD (peroxisome proliferator activated receptor delta)
- POU6F1 (POU class 6 homeobox 1)
- POU3F3 (POU class 3 homeobox 3)
- MYOD1 (myogenic differentiation 1)
- POU6F2 (POU class 6 homeobox 2)
- E2F8 (E2F transcription factor 8)
- POU2F2 (POU class 2 homeobox 2)
- POU5F1 (POU class 5 homeobox 1)
- ASCL1 (achaete-scute family bHLH transcription factor 1)
- ANKHD1 (ankyrin repeat and KH domain containing 1)
- ASCL2 (achaete-scute family bHLH transcription factor 2)
- ASCL4 (achaete-scute family bHLH transcription factor 4)
- POU5F2 (POU domain class 5, transcription factor 2)

Genes annotated directly: part of, IEA (9):
CTNNB1, DEAF1, GTF2F2, HOXB9, LDB1, LMO4, MXD3, SMAD4, TCF15

Further genes annotated to more specific terms (131):
- ATXN7 (ataxin 7)
- ATXN7L3 (ataxin 7 like 3)
- BCL9 (BCL9 transcription coactivator)
- BCL9L (BCL9 like)
- BMAL1 (basic helix-loop-helix ARNT like 1)
- BMAL2 (basic helix-loop-helix ARNT like 2)
- CBFB (core-binding factor subunit beta)
- CCNH (cyclin H)
- CDK7 (cyclin dependent kinase 7)
- CEBPZ (CCAAT enhancer binding protein zeta)
- CLOCK (clock circadian regulator)
- CREM (cAMP responsive element modulator)
- ENY2 (ENY2 transcription and export complex 2 subunit)
- ERCC2 (ERCC excision repair 2, TFIIH core complex helicase subunit)
- ERCC3 (ERCC excision repair 3, TFIIH core complex helicase subunit)
- FOXH1 (forkhead box H1)
- GEMIN5 (gem nuclear organelle associated protein 5)
- GTF2A1 (general transcription factor IIA subunit 1)
- GTF2A1L (general transcription factor IIA subunit 1 like)
- GTF2A2 (general transcription factor IIA subunit 2)
- GTF2E1 (general transcription factor IIE subunit 1)
- GTF2E2 (general transcription factor IIE subunit 2)
- GTF2F1 (general transcription factor IIF subunit 1)
- GTF2H1 (general transcription factor IIH subunit 1)
- GTF2H2 (general transcription factor IIH subunit 2)
- GTF2H2C (GTF2H2 family member C)
- GTF2H3 (general transcription factor IIH subunit 3)
- GTF2H4 (general transcription factor IIH subunit 4)
- GTF2H5 (general transcription factor IIH subunit 5)
- ING2 (inhibitor of growth family member 2)
- IRF9 (interferon regulatory factor 9)
- KAT2A (lysine acetyltransferase 2A)
- LEF1 (lymphoid enhancer binding factor 1)
- LINC02218 (long independently transcribed non-coding RNA 2218)
- MAML1 (mastermind like transcriptional coactivator 1)
- MED1 (mediator complex subunit 1)
- MED10 (mediator complex subunit 10)
- MED11 (mediator complex subunit 11)
- MED14 (mediator complex subunit 14)
- MED15 (mediator complex subunit 15)
- MED16 (mediator complex subunit 16)
- MED17 (mediator complex subunit 17)
- MED18 (mediator complex subunit 18)
- MED19 (mediator complex subunit 19)
- MED20 (mediator complex subunit 20)
- MED21 (mediator complex subunit 21)
- MED22 (mediator complex subunit 22)
- MED23 (mediator complex subunit 23)
- MED24 (mediator complex subunit 24)
- MED25 (mediator complex subunit 25)
- MED26 (mediator complex subunit 26)
- MED27 (mediator complex subunit 27)
- MED28 (mediator complex subunit 28)
- MED29 (mediator complex subunit 29)
- MED30 (mediator complex subunit 30)
- MED31 (mediator complex subunit 31)
- MED4 (mediator complex subunit 4)
- MED6 (mediator complex subunit 6)
- MED7 (mediator complex subunit 7)
- MED8 (mediator complex subunit 8)
- MED9 (mediator complex subunit 9)
- MMS19 (MMS19 cytosolic iron-sulfur assembly component)
- MNAT1 (MNAT1 component of CDK activating kinase)
- MYC (MYC proto-oncogene, bHLH transcription factor)
- MYCN (MYCN proto-oncogene, bHLH transcription factor)
- NFATC2 (nuclear factor of activated T cells 2)
- NOTCH1 (notch receptor 1)
- NPAS2 (neuronal PAS domain protein 2)
- PASD1 (PAS domain containing repressor 1)
- PYGO1 (pygopus family PHD finger 1)
- PYGO2 (pygopus family PHD finger 2)
- RB1 (RB transcriptional corepressor 1)
- RBPJ (recombination signal binding protein for immunoglobulin kappa J region)
- RUNX1 (RUNX family transcription factor 1)
- RUNX2 (RUNX family transcription factor 2)
- RUNX3 (RUNX family transcription factor 3)
- SMAD1 (SMAD family member 1)
- SMAD2 (SMAD family member 2)
- SMAD3 (SMAD family member 3)
- SMAD5 (SMAD family member 5)
- SMAD6 (SMAD family member 6)
- SMAD7 (SMAD family member 7)
- SMAD9 (SMAD family member 9)
- SUPT3H (SPT3 homolog, SAGA and STAGA complex component)
- TADA3 (transcriptional adaptor 3)
- TAF1 (TATA-box binding protein associated factor 1)
- TAF10 (TATA-box binding protein associated factor 10)
- TAF11 (TATA-box binding protein associated factor 11)
- TAF11L10 (TATA-box binding protein associated factor 11 like 10)
- TAF11L11 (TATA-box binding protein associated factor 11 like 11)
- TAF11L12 (TATA-box binding protein associated factor 11 like 12)
- TAF11L13 (TATA-box binding protein associated factor 11 like 13)
- TAF11L14 (TATA-box binding protein associated factor 11 like 14)
- TAF11L2 (TATA-box binding protein associated factor 11 like 2)
- TAF11L3 (TATA-box binding protein associated factor 11 like 3)
- TAF11L4 (TATA-box binding protein associated factor 11 like 4)
- TAF11L5 (TATA-box binding protein associated factor 11 like 5)
- TAF11L6 (TATA-box binding protein associated factor 11 like 6)
- TAF11L7 (TATA-box binding protein associated factor 11 like 7)
- TAF11L8 (TATA-box binding protein associated factor 11 like 8)
- TAF11L9 (TATA-box binding protein associated factor 11 like 9)
- TAF12 (TATA-box binding protein associated factor 12)
- TAF13 (TATA-box binding protein associated factor 13)
- TAF1L (TATA-box binding protein associated factor 1 like)
- TAF2 (TATA-box binding protein associated factor 2)
- TAF3 (TATA-box binding protein associated factor 3)
- TAF4 (TATA-box binding protein associated factor 4)
- TAF4B (TATA-box binding protein associated factor 4b)
- TAF5 (TATA-box binding protein associated factor 5)
- TAF5L (TATA-box binding protein associated factor 5 like)
- TAF6 (TATA-box binding protein associated factor 6)
- TAF6L (TATA-box binding protein associated factor 6 like)
- TAF7 (TATA-box binding protein associated factor 7)
- TAF7L (TATA-box binding protein associated factor 7 like)
- TAF8 (TATA-box binding protein associated factor 8)
- TAF9 (TATA-box binding protein associated factor 9)
- TAF9B (TATA-box binding protein associated factor 9b)
- TBPL1 (TATA-box binding protein like 1)
- TCEA1 (transcription elongation factor A1)
- TCF4 (transcription factor 4)
- TCF7 (transcription factor 7)
- TCF7L1 (transcription factor 7 like 1)
- TCF7L2 (transcription factor 7 like 2)
- TEAD1 (TEA domain transcription factor 1)
- TEAD2 (TEA domain transcription factor 2)
- TLE1 (TLE family member 1, transcriptional corepressor)
- TLE3 (TLE family member 3, transcriptional corepressor)
- TLE4 (TLE family member 4, transcriptional corepressor)
- TRRAP (transformation/transcription domain associated protein)
- USP22 (ubiquitin specific peptidase 22)
- YAP1 (Yes1 associated transcriptional regulator)

GO term: RNA polymerase II transcription regulator complex
A transcription factor complex that acts at a regulatory region of a gene transcribed by RNA polymerase II.
Identifier: GO:0090575
Parent terms: is a transcription regulator complex; is a nuclear protein-containing complex
Child terms with annotated genes: transcription factor TFIIH core complex (11); transcription factor TFIID complex (47); transcription factor TFIIA complex (5); transcription factor TFIIE complex (2); transcription factor TFIIF complex (2); transcription factor TFIIH holo complex (12); core-binding factor complex (4); CCAAT-binding factor complex (5); activin responsive factor complex (3); transcription factor TFTC complex (18); SMN-Gemin2 complex (1); Rb-E2F complex (3); transcription factor AP-1 complex (6); CHOP-C/EBP complex (3); ISGF3 complex (3); core mediator complex (26); transcription factor TFIIK complex (3); heteromeric SMAD protein complex (8); Myc-Max complex (3); TEAD-YAP complex (3); CSL-Notch-Mastermind transcription factor complex (3); CLOCK-BMAL transcription complex (5); ATF4-CREB1 transcription factor complex (4); ATF1-ATF4 transcription factor complex (2); CHOP-ATF4 complex (2); C/EBP complex (2); Nkx-2.5 complex (1); beta-catenin-TCF complex (14)
